Compound: PD181902
Species: Homo sapiens
Database: Probes & Drugs

Targets (5):
- CYP11B1 (cytochrome P450 family 11 subfamily B member 1): biochemical pActivity 5.85; cellular pActivity 5.85
- CYP11B2 (cytochrome P450 family 11 subfamily B member 2): biochemical pActivity 6.02; cellular pActivity 6.02
- CYP17A1 (cytochrome P450 family 17 subfamily A member 1): biochemical pActivity 7.28
- CYP19A1 (cytochrome P450 family 19 subfamily A member 1): biochemical pActivity 5.61
- CYP3A4 (cytochrome P450 family 3 subfamily A member 4): biochemical pActivity 5.12
